Set: TG(24:1(15Z)/18:4(6Z,9Z,12Z,15Z)/18:3(9Z,12Z,15Z))
Species: Homo sapiens
Database: Harmonizome dataset HMDB Metabolites of Enzymes
Link: http://www.hmdb.ca/metabolites/HMDB52310
Set type: metabolite
Association: protein-metabolite associations by manual literature curation
Measurement: association by literature curation

Genes (34):
- APOA1 (apolipoprotein A1)
- APOA4 (apolipoprotein A4)
- APOA5 (apolipoprotein A5)
- APOB (apolipoprotein B)
- APOC3 (apolipoprotein C3)
- APOE (apolipoprotein E)
- CD36 (CD36 molecule (CD36 blood group))
- CEL (carboxyl ester lipase)
- CES1 (carboxylesterase 1)
- CETP (cholesteryl ester transfer protein)
- CPT1A (carnitine palmitoyltransferase 1A)
- CPT1B (carnitine palmitoyltransferase 1B)
- CPT2 (carnitine palmitoyltransferase 2)
- DGAT1 (diacylglycerol O-acyltransferase 1)
- DGAT2 (diacylglycerol O-acyltransferase 2)
- LIPA (lipase A, lysosomal acid type)
- LIPC (lipase C, hepatic type)
- LIPE (lipase E, hormone sensitive type)
- LIPF (lipase F, gastric type)
- LIPG (lipase G, endothelial type)
- LPL (lipoprotein lipase)
- MGLL (monoglyceride lipase)
- MOGAT1 (monoacylglycerol O-acyltransferase 1)
- MOGAT2 (monoacylglycerol O-acyltransferase 2)
- MOGAT3 (monoacylglycerol O-acyltransferase 3)
- MTTP (microsomal triglyceride transfer protein)
- P4HB (prolyl 4-hydroxylase subunit beta)
- PLB1 (phospholipase B1)
- PNLIP (pancreatic lipase)
- PNLIPRP1 (pancreatic lipase related protein 1)
- PNLIPRP2 (pancreatic lipase related protein 2 (gene/pseudogene))
- PNPLA3 (patatin like domain 3, 1-acylglycerol-3-phosphate O-acyltransferase)
- PNPLA4 (patatin like domain 4, phospholipase and triacylglycerol lipase)
- SLC27A1 (solute carrier family 27 member 1)
